# CONNECTIVE TISSUE DISORDER

Organism: Homo sapiens
Source: Enrichr library ClinVar 2025
Set type: genes associated with a disease
Resource: https://www.ncbi.nlm.nih.gov/clinvar/

Genes (57):
ACTA2, ALPL, ARSL, CLCN7, COL11A1, COL11A2, COL1A1, COL1A2, COL2A1, COL3A1, COL5A1, COL5A2, COL9A1, COL9A2, COL9A3, COMP, DDR2, DYM, EIF2AK3, FBN1, FBN2, FGFR3, FLNA, FLNB, HSPG2,
IFT122, IFT43, IFT80, LBR, LIFR, LOC102724560, MATN3, MYH11, MYLK, NEK1, NKX3-2, NOTCH1, NSDHL, NTM, PEX7, PRKG1, PTH1R, SH3D19, SHOX, SLC26A2, SLC35D1, SLC39A13, SMAD3, SOX9, TGFB2,
TGFBR2, TGFBR3, TRIP11, TRPV4, TTC21B, WDR19, WDR35
